Transcription factor: REL (REL proto-oncogene, NF-kB subunit)
Species: Homo sapiens
Database: ChEA3 tissue library, hematopoietic
Content: genes co-expressed with the factor in samples of this tissue

Co-expressed genes (300):
SOD2, BLOC1S6, SFT2D2, ASTN2, HLA-DQA1, CFLAR, FAM241A, TMEM45A, AKAP13, RP11-401E14.3, TBC1D8B, NEDD4, AP000769.1, MAB21L3, MORC4, AC013444.1, KPNA5, SHOC2, FSIP2, SULT1B1, MTRNR2L10, ATP2B1, NFKB2, MTRNR2L11, ATXN3,
RP11-568J23.7, SHISA9, GPR132, ZNF497, HNRNPCP1, MTND2P28, ATXN7, KDM6B, LRRFIP1, SMG1, NR4A3, ABCC9, ADAM32, CFAP58, ARL4C, TNFAIP3, SERPINB2, MTRNR2L6, IL1RN, KIAA1328, ATP9B, PFKFB3, OPHN1, GON4L, MYLK3,
CD83, UBE2Q2P8, UPP1, RBM47, MIPOL1, ASTL, NFAT5, ZNF621, RORA, PEAK1, BHLHE40, NUP58, MTRNR2L1, KYNU, FOSL2, PNRC1, MTRNR2L12, WDPCP, BIRC3, BTG1, TMEM182, CXCL16, REXO1L1P, CSNK1D, ZDHHC21,
RP11-392O18.2, NFKBID, CYTIP, NOTCH2NLA, PIM3, PRRC2C, EPC1, ADAMTSL3, EPB41L4A, KRT8P46, MTND5P30, SLC43A2, APOL6, CCDC144BP, ZC3H11D, SPOCK2, CD300E, XAF1, MAPK6, NFKBIA, CYTH1, WTIP, GPRIN3, RPAP2, CFAP54,
CFAP69, INTU, SEMA6B, GABRB2, PRPF38B, CCNL1, CTB-95D12.1, NFKB1, RP11-464I4.1, LILRA2, IL1B, CLN5, LRRC37A15P, GPR183, CHD2, ORC4, SRD5A1, MGAT4A, RP11-588L15.1, MEX3C, SMCHD1, PIK3R5, MTND4P23, SYNE2, MUC6,
MTRFR, PLEKHA5, TAMALIN, L2HGDH, BACH1, ATG14, CFAP251, SLC2A11, BCAS4, SLC15A3, PDCD1, FBXO15, NPHP3, RP13-93L13.1, FEM1C, EFHC1, CTA-246H3.8, RELB, XRN1, MTCYBP23, SZT2, NCOA3, DUSP8, ODF2L, MTATP6P1,
LRRK1, FCRL5, BCL3, RP11-925D8.3, HELB, CXCL8, AHR, MTND5P7, RAB11FIP4, NXNL2, RP11-583F2.1, TCF7, RP11-274B21.1, HAPSTR1, RBM25, OR5B21, PCDHA4, SGK1, RSRC2, RILPL2, MTCO1P4, CYLD, USP8, SRSF5, MXD1,
PIK3R1, IRF1, ETS1, TPRXL, MTCO1P29, SPOPL, SPPL2A, OSBPL2, ZEB2, MTND6P5, RP11-272L13.4, UTRN, RP11-311B14.1, SLC8A1, PLEKHM1P1, USP16, RPL5P5, WDR26, RLIM, METRNL, ATXN1L, CD8A, LPP, ATM, RP11-93B21.1,
MTCO1P1, CLIP1, CCDC144A, AIG1P1, DR1, PCM1, P2RX4, HLA-DQB1, FBXL5, HNRNPFP1, TRIM64C, FMNL1, DMXL1, KDM2A, BAZ2A, SPTLC3, OR4K2, CYRIA, MTRNR2L3, OR9R1P, TYW5, AL021546.6, YTHDC1, CPM, VCPKMT,
ZBTB43, TIGD1, DDX6, RAB8B, VPS16, FNBP1, CCDC88A, FXR1, ALDH2, PIKFYVE, MRPS21P2, AC005741.2, CTD-2132H18.5, MTND5P25, CDY15P, BOD1L1, MTRNR2L8, FGD4, KMT2C, OTUD7A, CMTM8, ZNF587, ROCK1, SLC16A6, RP11-344L13.1,
SAPCD2P3, SH2D4B, CCDC122, AC124914.3, CYSLTR1, KLHL11, RBMY2GP, AP1G1, PGPEP1, NXPE3, PTPRC, ZNF513, RP11-1E11.2, MGAT4C, IL10RA, NINJ1, RP11-386M24.1, MTUS2, TLR2, HLA-DPA1, STSP1, THBS1, PELI1, PLEKHG2, PDE4B,
ANKRD11, RP11-579O24.1, PARP15, NDRG2, ZC3H12A, TRAPPC3L, MAFB, OR5AK3P, RCAN3, MTND2P18, SLC11A1, MTND1P23, ZNF264, RP11-749H20.3, RFPL4AP7, PARP14, FGF13, SCD5, GOLGB1, MAP3K2, ARID4B, RBMY2UP, MTRNR2L5, DENND5A, NFKBIZ
